Organism: Homo sapiens
Source: miEAA, miRTarBase mature

microRNAs (14):
- hsa-miR-615-3p
- hsa-miR-3187-3p
- hsa-miR-4716-5p
- hsa-miR-588
- hsa-miR-193b-5p
- hsa-miR-197-3p
- hsa-miR-4701-5p
- hsa-miR-6732-5p
- hsa-miR-4781-3p
- hsa-miR-6856-5p
- hsa-miR-769-5p
- hsa-miR-548s
- hsa-miR-4435
- hsa-miR-6758-5p

microRNA set: GLA
